Organism: Homo sapiens
Source: LncTarD

Negatively regulated targets (1):
- IGSF9B (immunoglobulin superfamily member 9B): Malignant glioma, transcriptional regulation, tumorigenesis(+); PMID 31884342

Regulator (lncRNA or gene): RAD21 (RAD21 cohesin complex component)
